# amelogenesis imperfecta, type 1J

Organism: Homo sapiens
Source: GenCC gene-disease validity submissions

Genes (1):
- ACP4 (acid phosphatase 4): strong (autosomal recessive, PanelApp Australia) PMID:27843125 PMID:28513613

Identifier: MONDO:0015008
